Organism: Canis lupus familiaris
Source: Gene Ontology annotations
Aspect: biological process
Evidence codes: IBA biological aspect of ancestor; IEA electronic annotation; ISS sequence or structural similarity

Genes annotated directly (4):
- VHL (von Hippel-Lindau tumor suppressor): involved in, IBA; ISS
- RAD23B (RAD23 homolog B, nucleotide excision repair protein): involved in, IEA; IBA
- RAD23A (RAD23 homolog A, nucleotide excision repair protein): involved in, IEA; IBA
- PSMB3 (proteasome 20S subunit beta 3): involved in, IEA; IBA

Genes annotated directly: involved in, IEA (81):
A0A8I3MRH1, A0A8I3S7E8, AMBRA1, ANAPC11, ANKRD9, ARIH2, ARMC8, ARRB2, ASB7, ASB9, BAG6, BIRC2, CLOCK, COP1, CTNNB1, CUL1, CUL3, CUL5, DCAF13, DDIT3, ERCC8, FAF2, FBXL17, FBXL3, FBXO28,
FBXO44, FBXO7, FBXW5, FBXW7, FBXW8, FEM1B, GID4, GSK3A, HERC2, KIF14, KLHDC2, KLHL20, LOC102153893, LOC119877539, LTN1, MAEA, MTA1, NDFIP1, NDFIP2, NEDD4L, NFE2L2, NHLRC3, PELI1, PRKN, PSMA5,
PSMB4, PSMF1, RAB40B, RBCK1, RMND5A, RMND5B, RNF139, RNF24, RNF34, RNF7, SIAH1, SKP1, SKP2, SMAD6, SOCS7, SPSB1, TBX21, TNFAIP1, TOPORS, TRIM28, TRIM45, UBE2D1, UBE2S, UBE3A, UBE3D,
UBR1, UBR4, UBR5, USP14, USP44, WWP2

Genes annotated directly: involved in, IBA (65):
DTX2 KLHL11 DTX1 ASB16 KLHL21 PSMA4 RNF216 KLHL24 A0A8I3PJW0 KLHL7 A0A8I3MY25 KLHL4 PSMB10 A0A8I3PTK5 A0A8I3P4P9 KLHL32 KLHL29 LOC102152879 PRAME GID8 A0A8I3MFE6 KLHL18 KLHL30 KLHL8 LOC119868768
PSMB8 PSMC3 A0A8I3PX29 A0A8I3PKY7 KLHL2 A0A8I3P6M7 LOC100687152 PSMA8 DTX3L ASB1 KLHL36 KBTBD12 KBTBD8 UBE2U KLHL10 KLHL38 FBXO10 NPLOC4 RANBP10 CRBN A0A8I3PDH7 KLHL40 KLHL35 LOC119877792 RANBP9
KCMF1 LOC100856010 PSMC4 FEM1A LOC119868778 RNF181 A0A8I3RWS2 LOC119879604 AFG2B PSMC2 A0A8I3P4F1 KLHL41 KBTBD2 PSMC1 KLHL17

Genes annotated directly: involved in, IBA; IEA (74):
- APPBP2 (amyloid beta precursor protein binding protein 2)
- ASB2 (ankyrin repeat and SOCS box containing 2)
- BFAR (bifunctional apoptosis regulator)
- CUL4A (cullin 4A)
- DCAF11 (DDB1 and CUL4 associated factor 11)
- DDB1 (damage specific DNA binding protein 1)
- DTL (denticleless E3 ubiquitin protein ligase homolog)
- DTX4 (deltex E3 ubiquitin ligase 4)
- FBXL19 (F-box and leucine rich repeat protein 19)
- FBXO11 (F-box protein 11)
- FBXO45 (F-box protein 45)
- FEM1C (fem-1 homolog C)
- HECTD1 (HECT domain E3 ubiquitin protein ligase 1)
- HECTD3 (HECT domain E3 ubiquitin protein ligase 3)
- ITCH (itchy E3 ubiquitin protein ligase)
- KBTBD6 (kelch repeat and BTB domain containing 6)
- KCTD10 (potassium channel tetramerization domain containing 10)
- KCTD13 (potassium channel tetramerization domain containing 13)
- KCTD17 (potassium channel tetramerization domain containing 17)
- KCTD2 (potassium channel tetramerization domain containing 2)
- KCTD5 (potassium channel tetramerization domain containing 5)
- KEAP1 (kelch like ECH associated protein 1)
- KLHL22 (kelch like family member 22)
- KLHL42 (kelch like family member 42)
- KLHL6 (kelch like family member 6)
- LOC100686569 (proteasome subunit alpha type-6-like)
- LOC119865231 (UBX domain-containing protein 2A)
- MARCHF6 (membrane associated ring-CH-type finger 6)
- NHLRC1 (NHL repeat containing E3 ubiquitin protein ligase 1)
- NSFL1C (NSFL1 cofactor)
- PCNP (PEST proteolytic signal containing nuclear protein)
- PLAA (phospholipase A2 activating protein)
- PSMA2 (proteasome 20S subunit alpha 2)
- PSMA7 (proteasome 20S subunit alpha 7)
- PSMB2 (proteasome 20S subunit beta 2)
- PSMB5 (proteasome 20S subunit beta 5)
- PSMB6 (proteasome 20S subunit beta 6)
- PSMB7 (proteasome 20S subunit beta 7)
- PSMC5 (proteasome 26S subunit, ATPase 5)
- PSMD1 (proteasome 26S subunit, non-ATPase 1)
- PSMD2 (proteasome 26S subunit ubiquitin receptor, non-ATPase 2)
- PSMD4 (proteasome 26S subunit ubiquitin receptor, non-ATPase 4)
- PSMD6 (proteasome 26S subunit, non-ATPase 6)
- PSMD7 (proteasome 26S subunit, non-ATPase 7)
- PSMD8 (proteasome 26S subunit, non-ATPase 8)
- RNF145 (ring finger protein 145)
- RNF186 (ring finger protein 186)
- RNF4 (ring finger protein 4)
- SHARPIN (SHANK associated RH domain interactor)
- SIAH2 (siah E3 ubiquitin protein ligase 2)
- SIAH3 (siah E3 ubiquitin protein ligase family member 3)
- SMURF1 (SMAD specific E3 ubiquitin protein ligase 1)
- SMURF2 (SMAD specific E3 ubiquitin protein ligase 2)
- SPOP (speckle type BTB/POZ protein)
- SPOPL (speckle type BTB/POZ protein like)
- SPSB2 (splA/ryanodine receptor domain and SOCS box containing 2)
- SPSB3 (splA/ryanodine receptor domain and SOCS box containing 3)
- SPSB4 (splA/ryanodine receptor domain and SOCS box containing 4)
- STUB1 (STIP1 homology and U-box containing protein 1)
- SYVN1 (synoviolin 1)
- TRIM2 (tripartite motif containing 2)
- TRIM3 (tripartite motif containing 3)
- TRIM71 (tripartite motif containing 71)
- TRIP12 (thyroid hormone receptor interactor 12)
- UBE2B (ubiquitin conjugating enzyme E2 B)
- UBXN11 (UBX domain protein 11)
- UBXN2B (UBX domain protein 2B)
- VCP (valosin containing protein)
- WDR26 (WD repeat domain 26)
- WWP1 (WW domain containing E3 ubiquitin protein ligase 1)
- ZFAND2A (zinc finger AN1-type containing 2A)
- ZFAND2B (zinc finger AN1-type containing 2B)
- ZNRF1 (zinc and ring finger 1)
- ZNRF2 (zinc and ring finger 2)

Further genes annotated to more specific terms (72):
- FBXL20 (F-box and leucine rich repeat protein 20)
- NEMF (nuclear export mediator factor)
- ECRG4 (ECRG4 augurin precursor)
- KLHDC1 (kelch domain containing 1)
- ASCC3 (activating signal cointegrator 1 complex subunit 3)
- AMN1 (antagonist of mitotic exit network 1 homolog)
- DCAF12 (DDB1 and CUL4 associated factor 12)
- FBXL12 (F-box and leucine rich repeat protein 12)
- ANAPC16 (anaphase promoting complex subunit 16)
- RNF10 (ring finger protein 10)
- NCCRP1 (NCCRP1, F-box associated domain containing)
- BTRC (beta-transducin repeat containing E3 ubiquitin protein ligase)
- ANAPC2 (anaphase promoting complex subunit 2)
- FBXL7 (F-box and leucine rich repeat protein 7)
- FBXL16 (F-box and leucine rich repeat protein 16)
- FBXW4 (F-box and WD repeat domain containing 4)
- CDC20 (cell division cycle 20)
- CDC26 (cell division cycle 26)
- A0A8I3P1G9
- DMAC2 (distal membrane arm assembly component 2)
- FBXL6 (F-box and leucine rich repeat protein 6)
- A0A8I3NFQ4
- FBXO6 (F-box protein 6)
- FBXO38 (F-box protein 38)
- FBXO46 (F-box protein 46)
- A0A8I3NL47
- UBR2 (ubiquitin protein ligase E3 component n-recognin 2)
- KLHDC10 (kelch domain containing 10)
- A0A8I3NCD1
- FBXO27 (F-box protein 27)
- FBXO42 (F-box protein 42)
- FBXL8 (F-box and leucine rich repeat protein 8)
- FBXO39 (F-box protein 39)
- TRPC4AP (transient receptor potential cation channel subfamily C member 4 associated protein)
- CCNF (cyclin F)
- FBXO3 (F-box protein 3)
- UBR3 (ubiquitin protein ligase E3 component n-recognin 3)
- FBXO17 (F-box protein 17)
- FBXO9 (F-box protein 9)
- ZNF574 (zinc finger protein 574)
- FBXO4 (F-box protein 4)
- ANAPC1 (anaphase promoting complex subunit 1)
- ANAPC7 (anaphase promoting complex subunit 7)
- FBXL18 (F-box and leucine rich repeat protein 18)
- ANAPC13 (anaphase promoting complex subunit 13)
- FBXL14 (F-box and leucine rich repeat protein 14)
- FBXL15 (F-box and leucine rich repeat protein 15)
- UBE2C (ubiquitin conjugating enzyme E2 C)
- FBXL13 (F-box and leucine rich repeat protein 13)
- FBXW11 (F-box and WD repeat domain containing 11)
- CDC27 (cell division cycle 27)
- ANAPC5 (anaphase promoting complex subunit 5)
- RIOK3 (RIO kinase 3)
- CDC20B (cell division cycle 20B)
- FBXO2 (F-box protein 2)
- TRIP4 (thyroid hormone receptor interactor 4)
- FBXL4 (F-box and leucine rich repeat protein 4)
- FBXO36 (F-box protein 36)
- FBXL2 (F-box and leucine rich repeat protein 2)
- ASCC2 (activating signal cointegrator 1 complex subunit 2)
- KLHL15 (kelch like family member 15)
- CDC23 (cell division cycle 23)
- FBXO48 (F-box protein 48)
- ANAPC4 (anaphase promoting complex subunit 4)
- FBXO31 (F-box protein 31)
- ANAPC10 (anaphase promoting complex subunit 10)
- ELOB (elongin B)
- CDC16 (cell division cycle 16)
- LOC111090648 (S-phase kinase-associated protein 1-like)
- FBXL22 (F-box and leucine rich repeat protein 22)
- FBXL5 (F-box and leucine rich repeat protein 5)
- FZR1 (fizzy and cell division cycle 20 related 1)

GO term: proteasome-mediated ubiquitin-dependent protein catabolic process
The chemical reactions and pathways resulting in the breakdown of a protein or peptide by hydrolysis of its peptide bonds, initiated by the covalent attachment of ubiquitin, and mediated by the proteasome.
Identifier: GO:0043161
Synonyms: proteasomal pathway; proteasomal ubiquitin-dependent protein breakdown; proteasomal ubiquitin-dependent protein catabolic process; proteasomal ubiquitin-dependent protein catabolism; proteasomal ubiquitin-dependent protein degradation
Parent terms: is a ubiquitin-dependent protein catabolic process; is a proteasomal protein catabolic process
Child terms with annotated genes: anaphase-promoting complex-dependent catabolic process (20); SCF-dependent proteasomal ubiquitin-dependent protein catabolic process (48); ubiquitin-dependent protein catabolic process via the N-end rule pathway (4); cytoplasm protein quality control by the ubiquitin-proteasome system (2); nuclear protein quality control by the ubiquitin-proteasome system (2); ubiquitin-dependent protein catabolic process via the C-end degron rule pathway (11); ribosome-associated ubiquitin-dependent protein catabolic process (8)
